cytoplasmic side of plasma membrane
Escherichia coli K-12, Gene Ontology annotations

The leaflet of the plasma membrane that faces the cytoplasm, including any protein embedded in, attached to, or peripherally associated with it.

Identifier: GO:0009898
Synonyms: internal leaflet of plasma membrane; internal side of plasma membrane
Parent terms: is a cytoplasmic side of membrane; part of plasma membrane
Child terms with annotated genes: extrinsic component of cytoplasmic side of plasma membrane (3)
Aspect: cellular component
Evidence codes: IBA biological aspect of ancestor; IC inferred by curator; IDA direct assay; IEA electronic annotation; IEP expression pattern; TAS traceable author statement

Genes annotated directly (20):
- crr (Enzyme IIA(Glc)): colocalizes with, IDA PMID:23770568
- dld (quinone-dependent D-lactate dehydrogenase): located in, IDA PMID:10944213
- dnaA (chromosomal replication initiator protein DnaA): located in, IDA PMID:10762265
- era (30S ribosomal subunit maturation GTPase Era): colocalizes with, IDA PMID:1925028
- fadD (long-chain-fatty-acid--CoA ligase): located in, TAS PMID:12034706; IDA PMID:4909455
- ftsA (cell division protein FtsA): is active in, IBA | located in, IDA PMID:2203741; IEA
- ftsY (signal recognition particle receptor): located in, IDA PMID:19414018
- hemG (protoporphyrinogen oxidase): colocalizes with, IDA PMID:20484676
- hflD (lysogenization regulator): colocalizes with, IDA PMID:11278968
- lapB (lipopolysaccharide assembly protein B): located in, IEA
- lgt (phosphatidylglycerol--prolipoprotein diacylglyceryl transferase): located in, IDA PMID:18602442
- minD (Z-ring positioning protein MinD): is active in, IBA | located in, IDA PMID:10220403; IDA PMID:10540287
- mqo (malate:quinone oxidoreductase): located in, IDA PMID:368072
- pspA (phage shock protein A): colocalizes with, IDA PMID:8387148
- putA (fused DNA-binding transcriptional repressor/proline dehydrogenase/1-pyrroline-5-carboxylate dehydrogenase PutA): is active in, IBA | located in, IDA PMID:1618807
- rne (ribonuclease E): located in, IEP PMID:11134527; IEP PMID:18976283; IEA
- secA (protein translocation ATPase): located in, IDA PMID:27613865
- syd (SecY-interacting protein): colocalizes with, IDA PMID:7890670 | located in, IEA
- trkA (NAD-binding component of Trk potassium transporters): located in, IDA PMID:2674131
- ubiG (bifunctional 3-demethylubiquinone-8 3-O-methyltransferase and 2-octaprenyl-6-hydroxyphenol methylase): located in, IC PMID:769831

Further genes annotated to more specific terms (2):
lpxB, cfa
